# positive regulation of neutrophil apoptotic process (GO:0033031)

Organism: Rattus norvegicus
Source: miEAA, GO Annotations indirect mature

microRNAs (2):
rno-miR-30c-1-3p, rno-miR-384-5p
